# collagen type IX trimer

Organism: Canis lupus familiaris
Source: Gene Ontology annotations
Aspect: cellular component
Evidence codes: IBA biological aspect of ancestor; IEA electronic annotation

A collagen heterotrimer containing type IX alpha chains in alpha1(IX)alpha2(IX)alpha3(IX) trimers; type IX collagen triple helices associate to form a structure that links glycosaminoglycans to type II collagen fibrils.

Genes annotated directly (3):
- COL16A1 (collagen type XVI alpha 1 chain): part of, IEA
- COL9A3 (collagen type IX alpha 3 chain): part of, IBA
- COL9A1 (collagen type IX alpha 1 chain): part of, IBA; IEA

Identifier: GO:0005594
Parent terms: is a FACIT collagen trimer
